Organism: Rattus norvegicus
Source: Gene Ontology annotations
Aspect: biological process
Evidence codes: ISO sequence orthology

Genes annotated directly (2):
- Cask (calcium/calmodulin dependent serine protein kinase): involved in, ISO
- Slit2 (slit guidance ligand 2): involved in, ISO

Further genes annotated to more specific terms (135):
- Abl1 (ABL proto-oncogene 1, non-receptor tyrosine kinase)
- Adamts12 (ADAM metallopeptidase with thrombospondin type 1 motif, 12)
- Adgra2 (adhesion G protein-coupled receptor A2)
- Agt (angiotensinogen)
- Agtr2 (angiotensin II receptor, type 2)
- Angpt1 (angiopoietin 1)
- Apln (apelin)
- Atp2b4 (ATPase plasma membrane Ca2+ transporting 4)
- Bambi (BMP and activin membrane-bound inhibitor)
- Bmper (BMP-binding endothelial regulator)
- Cadm4 (cell adhesion molecule 4)
- Cav1 (caveolin 1)
- Cer1 (cerberus 1, DAN family BMP antagonist)
- Cflar (CASP8 and FADD-like apoptosis regulator)
- Chrd (chordin)
- Chrdl1 (chordin-like 1)
- Chrdl2 (chordin-like 2)
- Cnmd (chondromodulin)
- Creb3l1 (cAMP responsive element binding protein 3-like 1)
- Crim1 (cysteine rich transmembrane BMP regulator 1)
- Ctdspl2 (CTD small phosphatase like 2)
- Cxcl13 (C-X-C motif chemokine ligand 13)
- Dab2ip (DAB2 interacting protein)
- Dcn (decorin)
- Dkk1 (dickkopf WNT signaling pathway inhibitor 1)
- Dlx1 (distal-less homeobox 1)
- Emilin1 (elastin microfibril interfacer 1)
- Epn2 (epsin 2)
- Erfe (erythroferrone)
- Fbn1 (fibrillin 1)
- Fstl3 (follistatin like 3)
- Fzd1 (frizzled class receptor 1)
- Gdf3 (growth differentiation factor 3)
- Gpc1 (glypican 1)
- Gpr155 (G protein-coupled receptor 155)
- Grem1 (gremlin 1, DAN family BMP antagonist)
- Grem2 (gremlin 2, DAN family BMP antagonist)
- Hgs (hepatocyte growth factor-regulated tyrosine kinase substrate)
- Hhex (hematopoietically expressed homeobox)
- Hipk2 (homeodomain interacting protein kinase 2)
- Hjv (hemojuvelin BMP co-receptor)
- Hrg (histidine-rich glycoprotein)
- Hrgl1 (histidine-rich glycoprotein like 1)
- Htra1 (HtrA serine peptidase 1)
- Htra3 (HtrA serine peptidase 3)
- Il12a (interleukin 12A)
- Il12b (interleukin 12B)
- Il4 (interleukin 4)
- Lemd3 (LEM domain containing 3)
- Lrp2 (LDL receptor related protein 2)
- Mir1 (microRNA 1)
- Mir100 (microRNA 100)
- Mir106a (microRNA 106a)
- Mir125b1 (microRNA 125b-1)
- Mir125b2 (microRNA 125b-2)
- Mir145 (microRNA 145)
- Mir16-2 (microRNA 16-2)
- Mir17 (microRNA 17)
- Mir18a (microRNA 18a)
- Mir195 (microRNA 195)
- Mir199a2 (microRNA 199a-2)
- Mir19a (microRNA 19a)
- Mir19b1 (microRNA 19b-1)
- Mir19b2 (microRNA 19b-2)
- Mir1a-1 (microRNA 1a-1)
- Mir200c (microRNA 200c)
- Mir204 (microRNA 204)
- Mir20a (microRNA 20a)
- Mir210 (microRNA 210)
- Mir214 (microRNA 214)
- Mir26a1 (microRNA 26a-1)
- Mir295-1 (microRNA 295-1)
- Mir295-2 (microRNA 295-2)
- Mir29b-3 (microRNA mir-29b-3)
- Mir29b1 (microRNA 29b-1)
- Mir29b2 (microRNA 29b-2)
- Mir322 (microRNA 322)
- Mir322-2 (microRNA mir-322-2)
- Mir342 (microRNA 342)
- Mir503 (microRNA 503)
- Mir503-2 (microRNA mir-503-2)
- Mir675 (microRNA 675)
- Mir93 (microRNA 93)
- Mir98 (microRNA 98)
- Mirlet7b (microRNA let-7b)
- Mmrn2 (multimerin 2)
- Mtmr4 (myotubularin related protein 4)
- Nanog (Nanog homeobox)
- Nbl1 (NBL1, DAN family BMP antagonist)
- Nedd4 (NEDD4 E3 ubiquitin protein ligase)
- Ngfr (nerve growth factor receptor)
- Nog (noggin)
- Notch1 (notch receptor 1)
- Nr2f2 (nuclear receptor subfamily 2, group F, member 2)
- Pdcd6 (programmed cell death 6)
- Pik3cb (phosphatidylinositol-4,5-bisphosphate 3-kinase, catalytic subunit beta)
- Pparg (peroxisome proliferator-activated receptor gamma)
- Ppm1a (protein phosphatase, Mg2+/Mn2+ dependent, 1A)
- Prdm14 (PR/SET domain 14)
- Ptpn1 (protein tyrosine phosphatase, non-receptor type 1)
- Ptprf (protein tyrosine phosphatase, receptor type, F)
- Sema6a (semaphorin 6A)
- Sfrp1 (secreted frizzled-related protein 1)
- Sfrp2 (secreted frizzled-related protein 2)
- Shisa2 (shisa family member 2)
- Ski (Ski proto-oncogene)
- Skil (SKI-like proto-oncogene)
- Skor1 (SKI family transcriptional corepressor 1)
- Skor2 (SKI family transcriptional corepressor 2)
- Smad6 (SMAD family member 6)
- Smad7 (SMAD family member 7)
- Smurf1 (SMAD specific E3 ubiquitin protein ligase 1)
- Sorl1 (sortilin related receptor 1)
- Sost (sclerostin)
- Sostdc1 (sclerostin domain containing 1)
- Spart (spartin)
- Spry1 (sprouty RTK signaling antagonist 1)
- Spry2 (sprouty RTK signaling antagonist 2)
- Spry3 (sprouty RTK signaling antagonist 3)
- Spry4 (sprouty RTK signaling antagonist 4)
- Sulf1 (sulfatase 1)
- Sulf2 (sulfatase 2)
- Tcf7l2 (transcription factor 7 like 2)
- Thbs1 (thrombospondin 1)
- Tmem53 (transmembrane protein 53)
- Tmprss6 (transmembrane serine protease 6)
- Tnfaip6 (TNF alpha induced protein 6)
- Tob1 (transducer of ErbB-2.1)
- Trim33 (tripartite motif-containing 33)
- Twsg1 (twisted gastrulation BMP signaling modulator 1)
- Vwc2 (von Willebrand factor C domain containing 2)
- Vwc2l (von Willebrand factor C domain containing 2 like)
- Wnt1 (Wnt family member 1)
- Wnt4 (Wnt family member 4)
- Wnt5a (Wnt family member 5A)

GO term: negative regulation of cellular response to growth factor stimulus
Any process that decreases the rate, frequency, or extent of a change in state or activity of a cell (in terms of movement, secretion, enzyme production, gene expression, etc.) as a result of a growth factor stimulus.
Identifier: GO:0090288
Parent terms: is a negative regulation of response to stimulus; is a regulation of cellular response to growth factor stimulus
Regulates: negatively regulates cellular response to growth factor stimulus
Child terms with annotated genes: negative regulation of BMP signaling pathway (71); negative regulation of vascular endothelial growth factor receptor signaling pathway (12); negative regulation of fibroblast growth factor receptor signaling pathway (23); negative regulation of neurotrophin TRK receptor signaling pathway (5); negative regulation of cellular response to vascular endothelial growth factor stimulus (21); negative regulation of cellular response to transforming growth factor beta stimulus (16); negative regulation of cell chemotaxis to fibroblast growth factor (4); negative regulation of cellular response to hepatocyte growth factor stimulus (1)
